Organism: Macaca mulatta
Source: Gene Ontology annotations
Aspect: biological process
Evidence codes: IEA electronic annotation

Genes annotated directly: involved in, IEA (4):
UPP2 UPP1 NT5M NT5C

GO term: dTMP catabolic process
The chemical reactions and pathways resulting in the breakdown of dTMP, deoxyribosylthymine monophosphate.
Identifier: GO:0046074
Synonyms: dTMP breakdown; dTMP catabolism; dTMP degradation
Parent terms: is a pyrimidine deoxyribonucleoside monophosphate catabolic process; is a pyrimidine deoxyribonucleotide catabolic process; is a dTMP metabolic process
